Organism: Danio rerio
Source: Alliance of Genome Resources disease annotations
Evidence codes: IEA electronic annotation

Associated genes (2):
- pmp22a (peripheral myelin protein 22a): implicated via orthology, IEA based on PMP22 (Hsa), Pmp22 (Mmu)
- pmp22b (peripheral myelin protein 22b): implicated via orthology, IEA based on PMP22 (Hsa), Pmp22 (Mmu)

Disease: Charcot-Marie-Tooth disease type 1E
A Charcot-Marie-Tooth disease type 1 that has material basis in autosomal dominant mutation in the peripheral myelin protein-22 gene (PMP22).
Identifier: DOID:0110153
Synonyms: Charcot-Marie-Tooth disease and deafness; Charcot-Marie-Tooth disease-deafness; Charcot-Marie-Tooth disease, demyelinating type 1E; Charcot-Marie-Tooth neuropathy and deafness, autosomal dominant; CMT1E; deafness with Charcot-Marie-Tooth disease
Parent terms: is a Charcot-Marie-Tooth disease type 1; is a autosomal dominant disease; is a sensorineural hearing loss
